Organism: Mus musculus
Source: RegNetwork

Targets (4):
Ldb1, Ldb2, Sfrp5, Axin2

Regulator: Lhx5 (LIM homeobox protein 5)
